# MP_ABNORMAL_EYE_BLINK_CONDITIONING_BEHAVIOR

Organism: Mus musculus
Source: MSigDB 2026.2.Mm, Mammalian Phenotype Ontology

anomaly in the ability of an animal to learn to blink in anticipation of an aversive stimulus (e.g., an air puff to the eyelid) following repeated pairings with a neutral stimulus (e.g., a tone); such learning is only adaptive if the animal is able to learn the precise timing between the conditioned and unconditioned stimuli

Members (10):
- Asic1 (acid-sensing ion channel 1)
- Hcn1 (hyperpolarization activated cyclic nucleotide gated potassium channel 1)
- Sipa1l1 (signal-induced proliferation-associated 1 like 1)
- Fmr1 (fragile X messenger ribonucleoprotein 1)
- Gmfb (glia maturation factor, beta)
- Ptpn4 (protein tyrosine phosphatase, non-receptor type 4)
- Kcnma1 (potassium large conductance calcium-activated channel, subfamily M, alpha member 1)
- Myo5a (myosin VA)
- Gfap (glial fibrillary acidic protein)
- Grid2 (glutamate receptor, ionotropic, delta 2)

Exact source: MP:0002807
